TG(14:0/20:2n6/18:2(9Z,12Z))
Homo sapiens, Harmonizome dataset HMDB Metabolites of Enzymes

Link: http://www.hmdb.ca/metabolites/HMDB42586
Set type: metabolite
Association: protein-metabolite associations by manual literature curation
Measurement: association by literature curation

Genes (34):
- CETP (cholesteryl ester transfer protein)
- APOB (apolipoprotein B)
- CEL (carboxyl ester lipase)
- LIPF (lipase F, gastric type)
- APOE (apolipoprotein E)
- CPT1A (carnitine palmitoyltransferase 1A)
- CPT2 (carnitine palmitoyltransferase 2)
- APOC3 (apolipoprotein C3)
- MOGAT2 (monoacylglycerol O-acyltransferase 2)
- PNPLA4 (patatin like domain 4, phospholipase and triacylglycerol lipase)
- SLC27A1 (solute carrier family 27 member 1)
- LIPA (lipase A, lysosomal acid type)
- LIPG (lipase G, endothelial type)
- PNLIP (pancreatic lipase)
- APOA1 (apolipoprotein A1)
- DGAT2 (diacylglycerol O-acyltransferase 2)
- DGAT1 (diacylglycerol O-acyltransferase 1)
- MGLL (monoglyceride lipase)
- CD36 (CD36 molecule (CD36 blood group))
- PNLIPRP1 (pancreatic lipase related protein 1)
- P4HB (prolyl 4-hydroxylase subunit beta)
- MOGAT3 (monoacylglycerol O-acyltransferase 3)
- CPT1B (carnitine palmitoyltransferase 1B)
- MOGAT1 (monoacylglycerol O-acyltransferase 1)
- APOA4 (apolipoprotein A4)
- LIPC (lipase C, hepatic type)
- PLB1 (phospholipase B1)
- LIPE (lipase E, hormone sensitive type)
- CES1 (carboxylesterase 1)
- PNLIPRP2 (pancreatic lipase related protein 2 (gene/pseudogene))
- MTTP (microsomal triglyceride transfer protein)
- PNPLA3 (patatin like domain 3, 1-acylglycerol-3-phosphate O-acyltransferase)
- LPL (lipoprotein lipase)
- APOA5 (apolipoprotein A5)
